Set: PMC3443446-1471-2164-13-190-S7.xls-55 genes-MELK MELK
Species: Homo sapiens
Database: Enrichr library Rummagene kinases
Study: PMC3443446
Set type: gene sets mined from supplementary tables of open-access papers
Resource: https://rummagene.com/

Genes (52):
- FADS2 (fatty acid desaturase 2)
- SYNE2 (spectrin repeat containing nuclear envelope protein 2)
- IFT74 (intraflagellar transport 74)
- SAMHD1 (SAM and HD domain containing deoxynucleoside triphosphate triphosphohydrolase 1)
- RAB11FIP5 (RAB11 family interacting protein 5)
- BHLHE22 (basic helix-loop-helix family member e22)
- SLC25A26 (solute carrier family 25 member 26)
- CTSL (cathepsin L)
- ANKZF1 (ankyrin repeat and zinc finger peptidyl tRNA hydrolase 1)
- COL15A1 (collagen type XV alpha 1 chain)
- ZGPAT (zinc finger CCCH-type and G-patch domain containing)
- MLLT6 (MLLT6, PHD finger containing)
- TOP2A (DNA topoisomerase II alpha)
- CCDC25 (coiled-coil domain containing 25)
- PARP1 (poly(ADP-ribose) polymerase 1)
- FERMT3 (FERM domain containing kindlin 3)
- SAMD14 (sterile alpha motif domain containing 14)
- TCF4 (transcription factor 4)
- ZDHHC9 (zDHHC palmitoyltransferase 9)
- STARD7 (StAR related lipid transfer domain containing 7)
- TTC32 (tetratricopeptide repeat domain 32)
- BRD3 (bromodomain containing 3)
- PLEKHA5 (pleckstrin homology domain containing A5)
- CTSV (cathepsin V)
- RPUSD4 (RNA pseudouridine synthase D4)
- ARSK (arylsulfatase family member K)
- CHEK1 (checkpoint kinase 1)
- BBX (BBX high mobility group box domain containing)
- YY1AP1 (YY1 associated protein 1)
- TBC1D24 (TBC1 domain family member 24)
- GON4L (gon-4 like)
- EXD2 (exonuclease 3'-5' domain containing 2)
- IDH1 (isocitrate dehydrogenase (NADP(+)) 1)
- STX2 (syntaxin 2)
- ZNF706 (zinc finger protein 706)
- ATF5 (activating transcription factor 5)
- DBN1 (drebrin 1)
- WDR55 (WD repeat domain 55)
- BUB1B (BUB1 mitotic checkpoint serine/threonine kinase B)
- VAV2 (vav guanine nucleotide exchange factor 2)
- VWCE (von Willebrand factor C and EGF domains)
- SYTL2 (synaptotagmin like 2)
- ZSWIM4 (zinc finger SWIM-type containing 4)
- LIPA (lipase A, lysosomal acid type)
- BDKRB2 (bradykinin receptor B2)
- TPD52L2 (TPD52 like 2)
- APBA3 (amyloid beta precursor protein binding family A member 3)
- IRAK2 (interleukin 1 receptor associated kinase 2)
- CENPA (centromere protein A)
- GALNS (galactosamine (N-acetyl)-6-sulfatase)
- ASPM (assembly factor for spindle microtubules)
- CDCA2 (cell division cycle associated 2)
